# glycine dehydrogenase (decarboxylating) activity

Organism: Caenorhabditis elegans
Source: Gene Ontology annotations
Aspect: molecular function
Evidence codes: IBA biological aspect of ancestor; IEA electronic annotation

Catalysis of the reaction: N(6)-[(R)-lipoyl]-L-lysyl-[glycine-cleavage complex H protein] + glycine + H+ = N(6)-[(R)-S(8)-aminomethyldihydrolipoyl]-L-lysyl-[glycine-cleavage complex H protein] + CO2.

Genes annotated directly (1):
- gldc-1 (Glycine cleavage system P protein): enables, IEA; IBA

Identifier: GO:0004375
Parent terms: is a oxidoreductase activity, acting on the CH-NH2 group of donors, disulfide as acceptor
